Organism: Homo sapiens
Source: Human Phenotype Ontology gene annotations

Genes with this phenotype in their diseases (4):
- ABCC8 (ATP binding cassette subfamily C member 8): Autosomal dominant hyperinsulinism due to SUR1 deficiency (ORPHA:276575, very frequent)
- HNF1A (HNF1 homeobox A): Hyperinsulinism due to HNF1A deficiency (ORPHA:324575, very frequent)
- KCNJ11 (potassium inwardly rectifying channel subfamily J member 11): Autosomal dominant hyperinsulinism due to Kir6.2 deficiency (ORPHA:276580, very frequent)
- UCP2 (uncoupling protein 2): Hyperinsulinism due to UCP2 deficiency (ORPHA:276556, very frequent)

Phenotype: Excessive insulin response to glucagon test
An abnormally high increase in insulin levels following a glucagon stimulation test.
Identifier: HP:0031084
Parent terms: is a Abnormal response to glucagon stimulation test
